Set: PMC3530773 F3
Species: Homo sapiens
Database: Enrichr library PFOCR Pathways 2023
Study: PMC3530773
Set type: genes read from a pathway figure of a published paper
Resource: https://pfocr.wikipathways.org/

Genes (12):
- MINK1 (misshapen like kinase 1)
- PAK2 (p21 (RAC1) activated kinase 2)
- ASB4 (ankyrin repeat and SOCS box containing 4)
- BAD (BCL2 associated agonist of cell death)
- TRP53BP2
- TP53BP2 (tumor protein p53 binding protein 2)
- MAPK14 (mitogen-activated protein kinase 14)
- CAMK2A (calcium/calmodulin dependent protein kinase II alpha)
- SEPTIN9 (septin 9)
- LRRFIP2 (LRR binding FLII interacting protein 2)
- PHKB (phosphorylase kinase regulatory subunit beta)
- GNAS (GNAS complex locus)
